Relations of Homo sapiens TRIQK in curated interaction databases, through Pathway Commons

TRIQK interacts with DDX39A (BioGRID) [PMID 32393512].